Urinary bladder sphincter dysfunction
Homo sapiens, DisGeNET, all sources

UMLS: C1843663
Class: Finding

Score 0.1 to 0.3 (28):
- ABCD1 (ATP binding cassette subfamily D member 1)
- KIF1A (kinesin family member 1A)
- FMR1 (fragile X messenger ribonucleoprotein 1)
- FXN (frataxin)
- GBE1 (1,4-alpha-glucan branching enzyme 1)
- HNRNPA1 (heterogeneous nuclear ribonucleoprotein A1)
- HNRNPA2B1 (heterogeneous nuclear ribonucleoprotein A2/B1)
- HSPD1 (heat shock protein family D (Hsp60) member 1)
- KIF5A (kinesin family member 5A)
- ATXN3 (ataxin 3)
- RTN2 (reticulon 2)
- ATXN1 (ataxin 1)
- ATXN2 (ataxin 2)
- SPAST (spastin)
- SPG7 (SPG7 matrix AAA peptidase subunit, paraplegin)
- VCP (valosin containing protein)
- MYOT (myotilin)
- WASHC5 (WASH complex subunit 5)
- AP5Z1 (adaptor related protein complex 5 subunit zeta 1)
- SETX (senataxin)
- ZFYVE26 (zinc finger FYVE-type containing 26)
- PIK3R5 (phosphoinositide-3-kinase regulatory subunit 5)
- ATL1 (atlastin GTPase 1)
- REEP2 (receptor accessory protein 2)
- WWOX (WW domain containing oxidoreductase)
- GJC2 (gap junction protein gamma 2)
- SPG11 (SPG11 vesicle trafficking associated, spatacsin)
- NIPA1 (NIPA magnesium transporter 1)
